cornified envelope
Rattus norvegicus, Gene Ontology annotations

A type of plasma membrane that has been modified through addition of distinct intracellular and extracellular components, including ceramide, found in cornifying epithelial cells (corneocytes).

Identifier: GO:0001533
Parent terms: is a plasma membrane
Aspect: cellular component
Evidence codes: IBA biological aspect of ancestor; IDA direct assay; IEA electronic annotation; ISO sequence orthology; TAS traceable author statement

Genes annotated directly (14):
- Anxa1 (annexin A1): is active in, ISO | located in, ISO
- ENSRNOG00000064129: is active in, IBA | located in, IEA
- ENSRNOG00000064486: is active in, IBA | located in, IEA
- Evpl (envoplakin): is active in, IEA; ISO | located in, IEA; ISO
- Flg (filaggrin): is active in, ISO | located in, TAS PMID:1693512; IDA PMID:7907550; ISO
- Klk6 (kallikrein related-peptidase 6): is active in, IEA
- Krt1 (keratin 1): is active in, ISO | located in, ISO
- Krt10 (keratin 10): is active in, ISO | located in, ISO
- Loricrin (loricrin cornified envelope precursor protein): is active in, ISO | located in, IEA; ISO
- Pkp1 (plakophilin 1): is active in, IEA; ISO | located in, IEA
- Pkp3 (plakophilin 3): is active in, ISO | located in, IEA
- Ppl (periplakin): is active in, ISO | located in, IEA
- Rptn (repetin): is active in, IBA | located in, ISO
- Stfa3 (stefin A3): located in, IDA PMID:7907550

Genes annotated directly: located in, IEA; ISO (5):
Kazn, Dsp, Sprr2a2, Ivl, Cdsn

Genes annotated directly: is active in, ISO (13):
Anxa2, Capn1, Hspb1, Jup, Krt14, Krt16, Krt77, Krt78, Lgals3, Lgals7, Nucleolin, S100a9, Serpinb5

Genes annotated directly: is active in, IEA; ISO (7):
Klk7 Krt75 Serpinb12 Serpinb2 Krt17 Casp14 Krt5

Genes annotated directly: located in, ISO (6):
Cnfn, Csta, Cysrt1, Krt2, Sprr1a, Sprr1b

Genes annotated directly: located in, IEA (8):
LOC102550512, LOC102552542, LOC102552940, Sprr2a, Sprr2d, Sprr2f, Sprr2l1, Tchh
